# Thomsen disease

Organism: Homo sapiens
Source: Rat Genome Database disease ontology annotations
Evidence codes: IAGP association of genotype and phenotype

A myotonia congenita that is characterized by muscle stiffness and an inability of the muscle to relax after voluntary contraction and that has material basis in heterozygous mutation in the gene encoding skeletal muscle chloride channel-1 (CLCN1) on chromosome 7q34.

Genes annotated directly (1):
- CLCN1 (chloride voltage-gated channel 1): IAGP from ClinVar; IAGP from OMIM; IAGP from ClinVar PMID:10051520; 52 more

Identifier: DOID:0081336
Synonyms: congenital myotonia, autosomal dominant form; generalized myotonia of Thomsen; Myotonia Congenita, Autosomal Dominant; THD; Thomsen's Disease; Thomsen Generalized Myotonia
Parent terms: is a autosomal dominant disease; is a myotonia congenita
